# r2 part of cochlear sensory column

Organism: Mus musculus (genes given as human orthologs)
Source: Harmonizome dataset Allen Brain Atlas Adult Mouse Brain Tissue Gene Expression Profiles
Set type: tissue
Association: gene-tissue associations by differential expression of gene across tissues
Measurement: gene expression by in situ hybridization

High expression (1052):
FAM219B, KYNU, PES1, PIK3C2A, ACKR5, VSIG10, SOX6, DYNC1I1, LPP, PCGF1, ZFP36L1, SAP130, ASB11, BZW2, FZD9, C3orf18, CD200R1L, UNC119B, SERPINB9, LOC100130301, SVEP1, CYP4F12, PLA2G6, VWC2, EFNB1,
CA7, CD28, CHRNA9, AADACL4, CCDC85A, LPXN, MAFB, COX4I2, RHOQ, SMC1B, ARHGEF12, ANKRD40, TRARG1, CHCT1, PITRM1, ACP1, WDSUB1, MEI1, SCYL1, TLE3, CRYBA2, GSX1, GPR132, ZER1, LEP,
MUC6, SPRR3, SOAT1, GRK2, RTL4, DAB1, ADCK2, CCDC126, MEX3A, TSSC4, PLA2G2D, ATP1B2, PYCR3, NFYA, RANBP10, CXCR5, TERT, P2RY13, ANXA9, CNTFR, CCDC117, PYGM, TEDC2, SOBP, DNAJC15,
TXLNA, TWIST1, ACER2, SAXO2, OCLN, WHRN, MORC1, HOXB9, TERB2, DOCK2, SUSD6, KDM6A, LRRC8A, OR51S1, PTH1R, DVL3, NR1D2, TAF6, CDH3, ADGRF2P, NGFR, MALT1, NSUN5, FAF1, EOGT,
KCNK18, WDR76, TRPT1, NMNAT2, ARID5A, EMX2, CCPG1, PLAG1, ADA, GLDN, NFE2, MREG, KLC3, FIGNL1, CUL5, FAM174C, FBXL9P, GGH, CDC37, GJA5, SLC2A10, STYK1, SYNRG, TMEM186, SLC36A3,
ST7, HSD17B12, RADIL, CCDC63, TBX10, IFNE, LMAN2, ESAM, DDAH2, ME3, SYNDIG1L, LGALS3, ZCCHC8, WDR36, ALKBH4, PGGT1B, POPDC1, AP5S1, SF3B5, ZBTB39, GOSR1, TDRD9, MYH14, CYP3A5, RBMX,
GNPDA1, PDRG1, GHSR, SEMA7A, KANSL3, PHF3, C12orf42, FBLN5, BRPF1, PDS5B, ATP6V0A2, LIFR, FMN1, EZR, CWC22, SOS2, ATAD3A, IGFBP2, RIMS1, IL17RD, SSC4D, BRD10, S1PR3, SOS1, TMEM120B,
SLCO4A1, FANCG, ZKSCAN3, C8B, MICALL1, TOR3A, PRMT3, SLC22A4, GPRC5C, LRRC32, CCDC171, SPATC1, GAS2L3, SIRT5, PAG1, CHGB, OTUD7B, CMIP, TRIM3, EDAR, GNAT3, VCAM1, TBC1D7, NRM, HIGD1B,
NFIC, IL25, CROT, UBL3, METTL23, ING3, BAX, CKM, ARHGAP33, TMEM154, MPP7, PCDHGB7, ISX, ZNF790, LGMN, ELOVL2, ADGRG3, AP5B1, SDHAF3, SGMS2, MID1IP1, DCTD, TMC8, CHST14, STMN2,
SH2D4B, TFAP2A, NOTCH2, PEX10, WDR54, SLC6A17, TEX13A, KCTD8, UBE2D2, CKB, MPP3, TRPC5, LDHD, OR51B6, SEPHS2, SCN10A, RIMKLA, CYP20A1, ZNF175, NOL10, CUL2, BCL6, MRS2, ADGRG4, GLS2,
AOAH, TP53BP2, CDC40, DHDH, DTX2, TKFC, ADRM1, SLC7A10, CEP295NL, RASGRP4, NCKAP5, OSGIN1, SLC16A1, MGAT3, ACTR6, SRGAP2, ROPN1L, ZBTB7A, PPP1R13B, ZNF717, TRIM37, SBSN, NDP, NDUFC2, FOXD3,
TAS1R2, SH2B1, BNIP5, THYN1, GARS1, KCNQ4, BDKRB1, PRXL2C, TMEM108, ANAPC11, ZSWIM1, USP28, SLC25A31, CPNE3, RNF207, BHLHA9, LOC81691, MELTF, C5orf52, NOL8, C2orf42, BOC, CYSLTR1, MMRN2, CORIN,
XKR8, ZNF780A, KLHL3, GPR33, NAGA, ZYX, WIPF1, ZC3H4, GSX2, OTOG, KRT23, RHBDF2, ZNF488, ARMH3, XKR5, POLD4, LCORL, TAS2R40, MCEE, ATL3, PPP1R17, LCP1, YIPF6, BNC2, MMS19,
RAD51D, RPGRIP1, SHPRH, C12orf71, OTOL1, TPCN1, GPR108, C6orf136, SSPOP, SNAI1, IL1A, RAI2, BBOF1, POU2F1, PVALB, COMMD7, ATP5PD, RPSA, GARIN5A, STON1, CLMP, TMEM98, F13A1, EFR3B, REX1BD,
ASIC5, C1orf116, CYP27A1, CFAP91, OOEP, GRIN2C, TIMM44, WFDC2, GTPBP1, ZUP1, ZNF613, FBXW8, ATAD2B, DENND10, RGS1, ARHGEF19, ASTN2, WDR5, IL6, MSANTD4, TRPM3, AMMECR1L, ZDHHC6, ZFP28, SSTR3,
NUDT9, TMOD4, SPTLC1, CLEC16A, TRPV4, XYLB, BOLA3, SACK1H, DTD2, RUSC2, C1orf21, PGBD1, ADSS1, SON, LRRC59, PTHLH, ATP5MG, ESM1, CEP192, SLC35G1, ZC3H12B, A4GNT, PLA2G4D, SAA1, FKBP7,
TP63, PPP1R10, CCDC157, SLC46A1, CLDN2, MRPL13, PIEZO2, FTSJ1, ZDHHC5, PBXIP1, INHBB, PAICS, GZMA, STXBP3, LRAT, CDH17, KRT4, MMACHC, TMEM234, DHX29, ACSM2A, EBNA1BP2, SERF2, PDX1, NAALAD2,
PRR15, GRXCR2, VSX1, F5, SLC25A19, RAD23A, EEF1AKMT2, ALPK2, EPHX1, PRX, LAMB3, ESRP1, ANKS1A, TAX1BP3, LAG3, APEX2, SCYL3, FOXC1, CCNI, CLDN1, TSPAN8, MCRS1, E2F7, GRIA4, COTL1,
PHLDB2, GPBAR1, FBLN7, REC8, GCKR, PLA2G7, CYSRT1, GOLGA1, FOXD1, HP, DHX34, HES2, KYAT3, C1orf115, DELE1, NPC2, ACY3, KCNE2, RPS6KA1, JMJD8, PGPEP1, COX6B2, PCBD2, OCA2, CD164,
SPRY1, PICALM, POU2F3, DGKK, ALS2CL, TSEN54, STARD13, PTAR1, UNC13D, LRRC26, ARMC7, ITGB8, SLC2A5, DHPS, COL5A3, RBM15B, SPTA1, ATF6, ELOVL5, SKI, RDH5, SF3A1, DAZ2, TCN2, GID8,
C15orf61, ADGRF3, ESCO2, LYRM9, EPN3, SERPINF1, OTX2, TBC1D4, NOBOX, PPP6R3, MRPL1, MS4A3, ARRB1, EIF2B4, PTAFR, COL27A1, ZIC2, EPS15L1, TMEM120A, FOXP3, KLRB1, S100A8, AGAP3, MIF4GD, XCL1,
CHD7, PCF11, PTPN6, CRYZ, ABCA8, MEDAG, VASN, ADGRA2, FGD2, BPIFA2, EMILIN3, ICOS, MRPL17, TEAD1, OR52B4, F2, SLC16A9, EHD1, GLB1L2, ZNF521, MYBPC1, DIPK1C, RAPGEF3, PLA2G2F, STK32B,
SOST, PLEKHG6, SPHKAP, HEMK1, LRRC14, MICAL3, GNA14, QRFP, SOSTDC1, FBXO40, MTRR, NRROS, SNRK, CDO1, PCOLCE, CASS4, DQX1, PCDHGA8, PAGR1, APOM, APLP2, TNFSF12, CCDC14, MMP24, LPAR4,
TRMT5, TJP2, RFC2, P4HA2, CTNNA1, ZNF687, MRC2, SHCBP1L, TNFRSF17, ACE, DAAM2, PFKFB3, CYP2F1, GCLC, TEX12, STK24, TSLIG3A, CFAP96, IL2RB, COXFA4, TSFM, C6orf47, IGF2BP2, BTG1, VWA5B1,
WDR86, RBM20, CDH15, LDAF1, ANKDD1B, SDF2, NREP, ECRG4, FZD4, PLA2G5, CDC42EP1, ZBTB46, EXOC3L2, PLEK2, EDF1, NXNL1, KNDC1, ZFAND4, STX18, PGLS, KIAA1614, VEGFC, RIBC2, LURAP1, MANSC4,
PLK5, ELAVL3, TNS4, RALGAPA2, RTEL1, TAX1BP1, SLCO1A2, ABCA4, SUV39H2, CIRSR, OSER1, EIF2AK2, ADAMTS8, CLEC6A, AQP5, ZBTB42, PIGF, AMELY, CEP70, SPATA31G1, PSPC1, FUNDC2, SLC35D1, SP110, TMEM174,
TNMD, WFDC1, CCL20, LSAMP, TBC1D22B, MRPL47, SFXN5, ATP2A3, SH3BP1, SLC22A14, ACADVL, CD82, MESP2, ELK3, LALBA, CIMIP5, RFX2, FAM117A, EPX, MTUS1, ZNF502, GLIPR1L2, TMEM50B, FAM107A, FIZ1,
ENPEP, SYNE1, TMEM69, BMP6, GNG13, CFAP263, IRX1, F11R, MTMR9, TEK, RSBN1, ALKBH5, SYPL1, NTN4, TMEM91, YAE1, WLS, SLC2A1, ASB2, PPM1B, PROKR1, STK17B, PIR, TTLL5, DAB2IP,
FCER1A, ST3GAL2, MYOD1, IL24, NIFK, ADRB2, LOC100507656, ANKIB1, TTLL3, VKORC1, LCN10, NEUROD1, ARL3, RBP1, GTF2E2, SELENOO, ANXA5, CAPRIN1, TAS2R39, ATG2A, TMEM225, LPAR2, MAGEB1, BUB1, CASZ1,
PITPNM1, SPTB, SLC25A30, FERMT1, CRTAM, FOS, ETV2, TRIO, EOMES, POU3F4, PAX2, MAX, DPPA5, URB1, COL4A6, SSH2, CADM3, SREBF1, LAPTM4A, OLIG2, ADARB1, TMC5, LRWD1, NNMT, ASIC1,
LIF, PLA2G10, SFTPA1, E2F8, TAS2R46, PPM1J, PCP2, C16orf90, SDR9C7, E2F1, MTPAP, HIC1, ZNF219, VPS37B, LRRC1, NOTCH3, KANK4, NT5M, CDC42BPA, GRID2, RHOG, HOMER3, BCAN, MAD2L2, PPARGC1A,
STRA6, COL9A3, POLR3C, KCNK13, NAF1, BAZ1B, RAD21, ZNF354C, SMC6, NRARP, ERCC6L, CSRNP2, MTHFD1L, BLNK, TRAF2, ELOVL4, IFFO1, CHD2, HOXC5, MCCC2, KCNC1, CASQ2, LRRC39, SIK2, ARHGAP25,
DUSP5, CXCR6, QRSL1, SLC39A12, FOXJ1, CBLN3, ACY1, HNF1B, CATSPER1, OTOP2, ZIC1, ECM2, LRRC49, CDKN1A, FLT3, HCN1, OR6A2, PSD2, KRT14, EXPH5, HR, CLEC12B, SYVN1, CHN2, MRGPRX3,
COX4I1, SCNN1B, CNTN5, GFY, TPT1, TRNAU1AP, GNG5, CFAP65, GDF9, PAQR4, SPTBN4, NIPAL4, AKT2, ATP4A, PDHB, UBXN7, MAP3K14, OR52J3, CCDC83, FAM78A, RNF43, ITGA6, FOSL1, IL16, ARHGEF6,
NMNAT1, CNOT9, PATL1, RPAP2, VWA3A, RABAC1, FADS6, MTHFD1, DRC5, SLC12A7, MARF1, NCOA1, CNKSR3, WNT11, GUCA1B, UBN2, ID1, VWA3B, SOWAHB, POMC, HIPK2, ST8SIA2, CD226, DHRS3, INSM1,
CARD6, LY6G6C, TP53INP2, LNX2, SLC9A3, SDCBP, SLC45A3, SP7, KNSTRN, ADAMTS20, MLST8, HS3ST2, LSM11, MCOLN3, TLX1, RGL3, AIFM3, HS3ST1, PLPPR1, CEP76, GATA4, ETV1, IL12RB2, EHD4, HIPK1,
SLC9A5, KCNK10, SUOX, WDFY1, HEY2, SH3GL2, SH3BP2, PCDHGB6, POLR3E, NUDT12, DYNLRB2, GPX6, SCRT1, GIT2, PACSIN2, TRIR, PRXL2A, UFM1, DHTKD1, SMC3, MAPKAPK2, FAM107B, NCCRP1, PLEKHO1, MPHOSPH10,
PXMP2, MTCH2, PARD3, ABHD16B, NABP2, PPARG, PLA2G2E, ITIH2, TRIML1, ADCY8, WASHC1, CCL13, IHH, IQSEC3, ZNF317, ITPRIPL2, MDGA1, PSORS1C2, MYCT1, COX7A1, BIRC5, TEX2, MRPL34, GJA1, GSTM5,
TRAM1, BOP1, PAXBP1, TIMP3, MYADM, MATN3, IRAK1, SYCE3, PCSK6, ADAMTSL5, TMEM95, LRP2BP, NMU, KANK2, COL8A1, LOC102723545, ASPH, TAS2R14, LRRC10B, VSIG4, RGS3, TRPC3, DMRT3, OR51A7, RHOT1,
GPR87, IGLON5, GTF3C4, TAS2R4, TIMM29, AGPAT2, TMEM245, RBM38, TCIM, FOXP4, NAAA, NPHP4, GGACT, MSX2, PRKAG3, SPMIP3, ALPL, PDE6H, CCR6, OXSM, FOXR2, MPPED2, NPL, C1QTNF5, APPL2,
MAN2B2, NRN1L, MCUR1, TMX1, ARNT, MICALL2, ZKSCAN2, GAREM2, ASPN, TTC16, PDGFRL, SDR39U1, GRIPAP1, CHERP, ZNF473, PRELP, WNK2, SNRNP40, KRT18, TIMP4, PLBD2, IAPP, HBEGF, SMARCA2, SYNDIG1,
MZB1, TREM1, CDK5RAP2, FGD4, SMPDL3B, MTCL1, OXTR, RPL28, ST6GALNAC4, RCOR2, CRTC2, COL8A2, SLC25A20, NCAPG, KIRREL3, XAB2, RENBP, TEX55, MYOF, CD177, AKT1, FOXH1, RPL18A, KRT6B, PTPRR,
LYSMD3, MMP23B

Low expression (545):
IL17D, TNFRSF13C, EFNA4, TWNK, ATF7, LRRC72, ADH4, ENTPD8, CD80, AGO2, RGS2, FAM228A, NTSR2, SPINT4, WDR72, NPB, GPC2, MAGOHB, AGBL1, HERC4, ANTXR2, DLX4, CREG2, BCR, RPS6KL1,
CLCN1, RAD1, TTC7A, SLAMF1, LY9, ALX3, SRR, OSCP1, CYB5A, CLSPN, ADGRG6, AKT1S1, GOLGA5, NGB, TMEM238, CACNG4, SMURF2, NEIL1, WDR25, C6orf163, GDF15, JAG2, RAB26, RDH16, PNCK,
POM121L2, ATR, RNASEL, CHMP1B, ARL16, PTPRG, TCERG1L, TYRP1, GPD2, LRRC10, LPCAT1, FBXO10, RAB40B, UTP14A, COA8, SPATA9, TMEM50A, FBXW2, SUSD5, FSCN1, ABCB11, OR4K5, RTL1, B4GALNT2, RHBDL2,
CPNE1, USP21, FAM151B, DCP1B, FAM76A, DNAAF5, VCPKMT, TXNDC17, FCN1, CST7, PKD1L1, N4BP1, GNG4, AIPL1, AFF4, USP27X, CEMIP2, SF3B1, CIDEA, SNTG2, ZDHHC22, ESR1, ZFP1, ACAP2, TFE3,
KCTD16, KNTC1, HM13, RTKN2, CNGB3, CYP1A1, SACK1B, CDHR2, ODF1, SMAD2, SLC35F5, NT5C1B, NUP205, ELF3, RXFP3, UBE2G2, BRD3, CCER1, PDPK1, LRR1, YTHDC2, FUBP3, STARD4, ARMCX3, BPIFA3,
GATA1, ADGB, TPO, FARSA, KISS1R, SPDYA, RRP15, TMEM87B, SLC22A1, DCUN1D4, TIMCC, ASB4, GNGT2, HDGFL3, SEC61B, ATP2C2, SLC25A29, ZNF513, MAP4K5, TENT5A, PRKG2, DCX, DENR, NEIL2, AMHR2,
ZNF407, CASP6, PPP2R1A, C1GALT1C1, C19orf53, SERPINA12, CLCN2, PKMYT1, CD180, NRL, CCNA1, NME5, MYO1A, RHOV, PRMT1, ARNT2, IGSF10, CEP295, SUSD2, TMEM131L, GPM6A, CRELD2, HPX, DOK2, RPS6KA4,
KCTD4, NSF, DGUOK, VIP, SYF2, TRIT1, ZFYVE16, RUNX2, FIGN, FNDC9, HTT, TREM2, JPT1, WAC, PRPF18, MRPS33, NR2E1, CCDC57, FLT3LG, C11orf96, LRFN3, RPL21, KCND1, PTOV1, MAPKBP1,
CPXM1, MBOAT7, FARSB, TRMT10B, HNMT, LZTS3, NOPCHAP1, PPM1N, GABRR2, PPP1CB, MRGPRE, SACK1F, DPPA2, ALG5, OCRL, C15orf40, ADGRF1, EPHA3, PRKCH, SPEN, NUBP1, ORC4, MRPS6, VDR, TYR,
NTN3, UNC13A, PRPF3, CRYBB3, NXPH2, GSTO2, SPESP1, HJV, VSTM2B, COMMD1, LRTM2, SUB1, KIAA0319, TOR2A, SPATS2L, CFAP36, SPRED3, SH3GLB2, MID2, NLRC3, SIGIRR, GPR83, PNLIP, BTG2, TLE1,
NECTIN2, PFN1, MEOX2, FAM81B, SNAPC2, RAD52, CCL5, ZNF569, SREK1, XKR9, RER1, PGAM5, PAK6, HELT, ATP2B4, TLE4, SCN2A, DTWD2, SRP14, PLAUR, GP1BB, TRA2A, MED11, ORMDL1, CYSLTR2,
HDGFL2, ATP6AP1, ATPAF2, EFCC1, ASB7, SLC1A4, TCF3, PDE8B, HNRNPAB, PITX1, GPR55, PRIMPOL, ZNRF4, ZNF483, WIPF2, SIM2, ELFN1, ATOH1, PCNP, ZNF558, BLOC1S6, PNMA5, NUDT11, CRPPA, PLXNA3,
LOC100505767, NPTX2, FCRL5, BRD1, PPP2CB, PTP4A2, UBE2R2, OLFM2, WIPI2, ZNF76, HTATIP2, POLA1, ATP6V0E2, PIGN, GRB2, TAFA5, CNPY3, DDOST, WRNIP1, ARVCF, SMIM7, PLA2G1B, PCCA, RAB3GAP1, DISC1,
PSME1, TNFRSF11A, YJU2, DUSP7, FBXO25, L3MBTL1, KCNH6, CGGBP1, FLJ22184, CDK4, SIRT4, VAPA, HIKESHI, HMGB4, PRSS45P, ZC3H11D, SET, COG3, FGF23, ENC1, SERPINA11, NFRKB, OR2B11, INTU, TSPAN32,
SMARCA1, ABI2, STRN, ATP8A1, MAGT1, CASR, SHC3, BMP10, ADGRA1, ARHGAP39, SEMA4B, MYEF2, SOX12, SNRPA1, B3GNT1, CIB2, ICA1L, LMLN, SDF4, ZSWIM9, NOC2L, SPPL3, NCOA5, CDK10, DDC,
HAP1, ADAMTS19, ANKRA2, CDK9, RASGEF1A, GPR107, SMAD4, PTPRO, ATG9B, SRSF3, ASF1A, AGL, GINS1, ZNF2, TYMS, IL12RB1, CD79B, ZFR2, ANKRD49, PNRC1, OR51I2, FAM120C, FBXW11, CDCA4, ESD,
ABI1, COL6A2, CDKL5, DLX6, SAMD5, SRSF1, ROBO1, CYLD, CDK15, DOHH, RGS9, MAP2K4, FAM50A, TRERF1, ANKRD39, SLC27A3, CDH10, SPAG11B, STAU2, NLGN1, TAC3, SBF1, WASHC3, GARNL3, S100A4,
PCDH19, DERL2, SH3BGRL2, SIMC1, LIMCH1, LMAN1L, TMEM169, NDC1, TMEM82, DBNDD2, DONSON, NUP160, CSPG5, PIAS2, MECP2, HGF, CLEC1A, DTD1, UROS, NR2C2AP, MS4A8, IL1RN, FMR1, DYDC1, USP6NL,
SEZ6L, SLITRK4, NT5C1A, SCN4A, ADSS2, COX19, SYDE2, TACR1, TMEM179, KLHL14, MRTFA, MYL4, ZMYM2, CTDP1, BANK1, SAXO1, OR6F1, XIAP, WDR6, USP29, PSD, KMT2E, ADCY4, PLPP2, LRRC15,
RGCC, CPVL, LENG9, NGF, BOK, SMNDC1, UGDH, MORF4L2, ANGPTL3, SYNPR, ISYNA1, DDX52, PTP4A1, EIF2S2, ZNF879, MCM7, TRUB2, DYNLL1, RERG, ZNF773, SLFN5, SPRTN, RNPEP, PAM, LY6H,
XPNPEP1, LMOD3, TAPBP, LASP1, PRDM4, TMEM81, MYCBP, USP13, TLE2, PPP3CA, MAOA, LAMA4, BCL6B, GABRR1, KIDINS220, PGPEP1L, HYPK, ZMYM6, HMMR, TRHDE, CD163, RBBP9, FBXL2, ANAPC7, TTYH3,
CBX1, SHC1, LIN28B, NUB1, THSD7B, MAN1B1, PPP6C, TYW3, TP53BP1, CALCR, LRRC7, NIPAL3, TLL2, WDR1, AK2, PMPCA, NHLH1, ZSWIM6, SLC25A14, DUT
